Organism: Homo sapiens
Source: Human Phenotype Ontology gene annotations

Genes with this phenotype in their diseases (14):
- POU1F1 (POU class 1 homeobox 1): Hypothyroidism due to deficient transcription factors involved in pituitary development or function (ORPHA:226307)
- TG (thyroglobulin): Familial thyroid dyshormonogenesis (ORPHA:95716)
- TSHR (thyroid stimulating hormone receptor): Hypothyroidism due to TSH receptor mutations (ORPHA:90673)
- TSHB (thyroid stimulating hormone subunit beta): Isolated thyroid-stimulating hormone deficiency (ORPHA:90674)
- TRHR (thyrotropin releasing hormone receptor): Resistance to thyrotropin-releasing hormone syndrome (ORPHA:99832)
- PROP1 (PROP paired-like homeobox 1): Hypothyroidism due to deficient transcription factors involved in pituitary development or function (ORPHA:226307)
- SLC5A5 (solute carrier family 5 member 5): Familial thyroid dyshormonogenesis (ORPHA:95716)
- LHX4 (LIM homeobox 4): Hypothyroidism due to deficient transcription factors involved in pituitary development or function (ORPHA:226307)
- HESX1 (HESX homeobox 1): Hypothyroidism due to deficient transcription factors involved in pituitary development or function (ORPHA:226307)
- DUOXA2 (dual oxidase maturation factor 2): Familial thyroid dyshormonogenesis (ORPHA:95716)
- TPO (thyroid peroxidase): Familial thyroid dyshormonogenesis (ORPHA:95716)
- DUOX2 (dual oxidase 2): Familial thyroid dyshormonogenesis (ORPHA:95716); Genetic transient congenital hypothyroidism (ORPHA:226316, occasional)
- IYD (iodotyrosine deiodinase): Familial thyroid dyshormonogenesis (ORPHA:95716)
- LHX3 (LIM homeobox 3): Hypothyroidism due to deficient transcription factors involved in pituitary development or function (ORPHA:226307)

Phenotype: Maternal autoimmune disease
A medical history of a fetus or child born to a mother with an autoimmune disease.
Identifier: HP:0011437
Parent terms: is a Pregnancy history
